Organism: Homo sapiens
Source: miEAA, GO Annotations indirect mature

microRNAs (30):
- hsa-miR-1226-3p
- hsa-miR-2467-3p
- hsa-miR-4733-3p
- hsa-miR-5588-3p
- hsa-miR-6127
- hsa-miR-4716-3p
- hsa-miR-197-3p
- hsa-miR-23b-3p
- hsa-miR-6507-3p
- hsa-miR-3179
- hsa-miR-3202
- hsa-miR-6785-5p
- hsa-miR-4510
- hsa-miR-6794-5p
- hsa-miR-6797-5p
- hsa-miR-92a-3p
- hsa-miR-149-3p
- hsa-miR-6876-5p
- hsa-miR-6133
- hsa-miR-4728-5p
- hsa-miR-6883-5p
- hsa-miR-1249-5p
- hsa-miR-6124
- hsa-miR-766-5p
- hsa-miR-4525
- hsa-miR-5010-5p
- hsa-miR-6129
- hsa-miR-6873-5p
- hsa-miR-6130
- hsa-miR-4476

microRNA set: dense fibrillar component (GO:0001651)
